Structure: hindlimb digit 5
Species: Mus musculus
Database: Alliance of Genome Resources curated wild-type expression
Identifier: EMAPA:17472
Parent terms: is a hindlimb digit; is a limb digit 5
Child terms with annotated genes: hindlimb digit 5 mesenchyme (47); hindlimb digit 5 skin (2); hindlimb digit 5 metatarsal (73); hindlimb digit 5 phalanx (115); hindlimb digit 5 interphalangeal joint (1)
Aspect: anatomical structure

Genes expressed here (26):
- Papss2 (3'-phosphoadenosine 5'-phosphosulfate synthase 2): (TS23, RNA in situ) PMID:21267068
- Robo2 (roundabout guidance receptor 2): (TS23, RNA in situ) PMID:11472852; (TS22, RNA in situ) PMID:11472852
- Six1 (sine oculis-related homeobox 1): (TS23, RNA in situ) PMID:21267068
- Angptl1 (angiopoietin-like 1): (TS25, RT-PCR) PMID:41145595
- Hoxd13 (homeobox D13): (TS21, RNA in situ) PMID:7579515
- Dlk1 (delta like non-canonical Notch ligand 1): (TS25, RT-PCR) PMID:41145595
- Has2 (hyaluronan synthase 2): (TS25, RT-PCR) PMID:41145595
- Acvr1 (activin A receptor, type 1): (TS21, RNA in situ) PMID:33217406; (TS20, RNA in situ) PMID:33217406; 1 more
- Gdf5 (growth differentiation factor 5): (TS21, RNA in situ) PMID:20034107
- Galnt5 (polypeptide N-acetylgalactosaminyltransferase 5): (TS25, RT-PCR) PMID:41145595
- Kcnd2 (potassium voltage-gated channel, Shal-related family, member 2): (TS23, RNA in situ) PMID:21267068
- Irx1 (Iroquois homeobox 1): (TS20, RNA in situ) PMID:20408909; (TS21, RNA in situ) PMID:20408909
- Reep3 (receptor accessory protein 3): (TS23, RNA in situ) PMID:21267068
- Irx2 (Iroquois homeobox 2): (TS21, RNA in situ) PMID:11472848; (TS20, RNA in situ) PMID:20408909
- Tmem97 (transmembrane protein 97): (TS23, RNA in situ) PMID:21267068
- Sall1 (spalt like transcription factor 1): (TS21, RNA in situ) PMID:11231076
- Rian (RNA imprinted and accumulated in nucleus): (TS25, RT-PCR) PMID:41145595
- Matn1 (matrilin 1, cartilage matrix protein): (TS23, RNA in situ) PMID:21267068
- Robo1 (roundabout guidance receptor 1): (TS23, RNA in situ) PMID:11472852; (TS22, RNA in situ) PMID:11472852
- Ccn3 (cellular communication network factor 3): (TS25, RT-PCR) PMID:41145595
- Evx2 (even-skipped homeobox 2): (TS21, RNA in situ) PMID:7579515
- Bcat1 (branched chain aminotransferase 1, cytosolic): (TS25, RT-PCR) PMID:41145595
- Sox9 (SRY (sex determining region Y)-box 9): (TS20, RNA in situ) PMID:26685160; (TS20, RNA in situ) PMID:21896736
- Stxbp6 (syntaxin binding protein 6 (amisyn)): (TS23, RNA in situ) PMID:21267068
- Itm2a (integral membrane protein 2A): (TS25, RT-PCR) PMID:41145595
- Ssc5d (scavenger receptor cysteine rich family, 5 domains): (TS25, RT-PCR) PMID:41145595

Further genes annotated to more specific terms (189):
Btbd3, Zscan26, Adamts15, Jdp2, Ccn2, Serpine2, Hoxa13, Cebpz, Emx2, Emp3, Tnc, Hs3st3a1, Flnb, Slc29a1, Mir770, Rara, Trpv4, Abtb2, Pamr1, Ism1, Hsd17b4, Plcg2, Foxp1, Col9a3, Mir34b,
Bmp3, Ptch1, Tcam1, Cdh2, Creb5, Tgfbi, Fbln2, Supt16, Runx1, Tmem50b, Mmp8, Nedd9, Runx2, Mrps18c, Egfr, Prickle1, Ncmap, Foxq1, Col9a1, Fzd9, Col9a2, Ndrg2, Grin3a, Chst15, Mir700,
Lpar4, Trps1, Slc7a3, Grin2a, Caly, Mef2c, Hes1, Htra1, Cthrc1, Ihh, Stard3nl, Slc35e3, Uhrf1, Sox4, Sema6a, Thsd7a, Col27a1, Sema3d, Gale, Gm5648, Meox2, Rasl11b, Kcnmb4, Spats2l, Mycl,
Gli1, Dkk3, Peli2, Fibin, Col8a1, Osr1, Zc3h7a, Smoc1, Cytl1, Eln, Itga11, Mllt3, Slc26a2, Fgfrl1, Esx1, Pabir2, Klf2, Ss18l2, Disp1, Thsd4, Hs6st2, Slc38a2, Col4a6, H2-T22, Tox,
Tcf7l2, Stat3, Pdk1, Mir292, Bnip3, Clcn2, Foxp2, Mir140, Crispld1, Ier5l, Tcp11l2, Runx3, Utrn, Scx, Matn3, Tle2, Sorbs2, Gpc1, Gpc4, Olfml2b, Sned1, Thbd, Lurap1l, Fat3, Plcd1,
Enpp2, Pde8b, Fmod, Cnmd, Col15a1, Itgb8, Gli3, Foxc2, Zfp469, Col2a1, Ntm, Loxl3, Ppargc1a, Paral1, Scrg1, Serinc5, Slc27a1, Daam2, Acot6, Fry, Cmtm5, Nog, Rab28, Efnb1, Wwp2,
Zim1, Erg, Trmt10c, Wnk4, Atosa, Chad, Mn1, Unc5a, Slc44a1, Tnmd, Camkv, Hip1r, Gdf10, Hand2, Jun, Hmga2, Sdc4, Asb4, Man1a, Eme1, Chrd, Fkbp9, Mtss2, Foxp4, Podn,
Extl1, Adam12, Cspg4, Epha7, Dbx2, Mia, Nans, Sox8, Cngb1, Pth1r, Pcdh11x, Itpr3, Tns2, Foxc1
